microRNA set: hypotonic response
Species: Homo sapiens
Database: miEAA, miRPathDB GO Biological process mature

microRNAs (3):
hsa-miR-200c-3p, hsa-miR-18a-5p, hsa-miR-378a-3p
